Gene set: mitochondrial envelope (GO:0005740)
Species: Caenorhabditis elegans
Database: WormEnrichr library Coexpression Predicted GO Cellular Component 2018
Set type: genes predicted for the term from their co-expression with genes already linked to it

Genes (171):
agt-1, asg-1, atp-5, B0228.7, B0336.13, C11D2.7, C14B9.10, C16A3.5, C17C3.1, C24D10.6, C25G4.2, C34B2.3, C35D10.17, C43E11.9, C50F4.10, cdc-25.4, coq-3, cox-6A, crls-1, csn-5, cup-2, cutc-1, cyn-1, cyn-2, cyn-3,
cyn-9, did-2, djr-1.1, dnc-5, dnj-21, dsbn-1, elo-8, emg-1, exl-1, exos-1, F26A1.4, F29A7.6, F32B4.2, F37F2.2, F40A3.3, F45H10.2, F53A3.7, F53C3.1, F53E10.6, F54A3.5, F56B3.11, F58F12.1, fis-2, gtf-2H4, har-1,
his-70, hpo-18, htas-1, ife-1, K06H7.8, K07F5.15, kdp-1, lpd-5, lpd-8, lsm-4, lsm-5, lsm-6, M05D6.1, mai-2, maoc-1, moag-4, moma-1, mpc-2, mrpl-13, mrpl-21, mrpl-23, mrpl-32, mrpl-38, mrpl-41, mrpl-55,
mrpl-58, mrps-11, mrps-12, mrps-14, mrps-16, mrps-18.C, mrps-18A, mrps-2, mrps-21, mrps-24, mrps-25, mrps-26, mrps-28, msd-1, msd-2, msd-4, mutd-1, mxl-1, mxl-2, ndab-1, ndab-2, ndua-12, ndua-2, ndua-5, ndua-7,
ndub-2, ndub-3, ndub-5, ndub-8, nduf-5, nduf-6, nduv-2, npp-20, nuo-6, obr-2, pas-1, pas-2, pas-4, pbs-4, prdx-6, psme-3, R02D3.8, R119.3, rnf-5, romo-1, rpb-11, rpb-9, rpc-11, rpl-14, rpl-22,
rpl-23, rpl-27A, rpl-34, rpl-36A, rpl-38, rps-16, rps-29, rps-9, rsp-5, sdhd-1, set-29, smz-2, snr-5, sod-1, sod-2, sucl-2, T02H6.11, T05C12.1, T09A5.5, T27E9.2, tac-1, taf-13, timm-23, tin-10, tomm-20,
tut-1, ubc-14, ubc-16, ubq-2, ucr-11, ugtp-1, vps-2, W02H5.8, W04C9.2, Y25C1A.13, Y38H8A.4, Y39B6A.3, Y39B6A.34, Y54E5A.5, Y54G2A.18, Y71G12B.27, Y82E9BR.3, ZK354.2, ZK632.12, ZK970.8, znf-593
